# adherens junction

Organism: Homo sapiens
Source: Gene Ontology annotations
Aspect: cellular component
Evidence codes: HDA high-throughput direct assay; IBA biological aspect of ancestor; IDA direct assay; IEA electronic annotation; IMP mutant phenotype; ISS sequence or structural similarity; NAS non-traceable author statement; TAS traceable author statement

A cell-cell junction composed of the epithelial cadherin-catenin complex. The epithelial cadherins, or E-cadherins, of each interacting cell extend through the plasma membrane into the extracellular space and bind to each other. The E-cadherins bind to catenins on the cytoplasmic side of the membrane, where the E-cadherin-catenin complex binds to cytoskeletal components and regulatory and signaling molecules.

Genes annotated directly (91):
- ABI2 (abl interactor 2): is active in, IDA PMID:15572692 | located in, IEA
- ACTB (actin beta): located in, IDA (part of intestinal epithelial cell) PMID:22855531
- ADD1 (adducin 1): is active in, IBA | located in, IDA PMID:25978380
- AHI1 (Abelson helper integration site 1): located in, IDA (part of kidney collecting duct epithelial cell) PMID:18633336; IEA
- AJAP1 (adherens junctions associated protein 1): is active in, IBA | located in, IDA (part of epithelial cell) PMID:14595118; IEA
- ALOX15B (arachidonate 15-lipoxygenase type B): located in, IDA PMID:12704195; IEA
- ANXA1 (annexin A1): located in, HDA PMID:25468996
- ANXA2 (annexin A2): located in, HDA PMID:25468996
- APC (APC regulator of Wnt signaling pathway): colocalizes with, IDA PMID:16611247 | located in, IEA
- ARVCF (ARVCF delta catenin family member): is active in, IBA | located in, IDA PMID:10725230; IDA PMID:24644279; IEA
- BAIAP2 (BAR/IMD domain containing adaptor protein 2): located in, HDA PMID:25468996
- BAIAP2L1 (BAR/IMD domain containing adaptor protein 2 like 1): located in, HDA PMID:25468996
- BMPR2 (bone morphogenetic protein receptor type 2): located in, IDA PMID:25468996
- CCDC85A (coiled-coil domain containing 85A): located in, IDA PMID:25009281; IEA
- CCDC85B (coiled-coil domain containing 85B): located in, IDA PMID:25009281; IEA
- CCDC85C (coiled-coil domain containing 85C): located in, IDA PMID:25009281; IEA
- CDC42EP1 (CDC42 effector protein 1): located in, HDA PMID:25468996
- CDC42EP4 (CDC42 effector protein 4): located in, IDA PMID:25468996
- CDCA3 (cell division cycle associated 3): located in, IDA PMID:25468996
- CDH1 (cadherin 1): is active in, IBA | located in, IDA PMID:16338932; IDA PMID:18343367; IDA PMID:20086044; IDA PMID:22294297; 3 more
- CDH2 (cadherin 2): is active in, IBA | located in, IDA PMID:19101069; IDA PMID:24046456; IEA
- CDH5 (cadherin 5): is active in, ISS (part of endothelial cell); IBA | located in, IDA PMID:25978380; IDA (part of endothelial cell of umbilical vein) PMID:26598555; IMP (part of lung endothelial cell) PMID:26923917; IDA PMID:27338829; 1 more
- CNN3 (calponin 3): located in, HDA PMID:25468996
- CNOT12 (CCR4-NOT transcription complex subunit 12): located in, IDA PMID:11854288
- CRB1 (crumbs cell polarity complex component 1): located in, IDA (part of outer limiting layer of retina) PMID:15914641; IEA
- CTNNA2 (catenin alpha 2): is active in, IBA | located in, ISS; IEA
- CTNNB1 (catenin beta 1): is active in, IBA | located in, IDA PMID:10403777; IDA PMID:10725230; IDA PMID:18086858; IDA PMID:19101069; 4 more
- CTNND1 (catenin delta 1): is active in, IBA | located in, ISS; IEA | part of, IDA (part of endothelial cell) PMID:20123964
- CXADR (CXADR cell adhesion molecule): located in, IDA PMID:12297051; IDA PMID:25468996; IEA
- DLG1 (discs large MAGUK scaffold protein 1): located in, NAS PMID:23397623
- DLG2 (discs large MAGUK scaffold protein 2): located in, NAS PMID:23397623
- DLG3 (discs large MAGUK scaffold protein 3): located in, NAS PMID:23397623
- DLG4 (discs large MAGUK scaffold protein 4): located in, NAS PMID:23397623
- DLG5 (discs large MAGUK scaffold protein 5): located in, NAS PMID:23397623; IEA
- EHD4 (EH domain containing 4): is active in, ISS (part of endothelial cell); IEA | located in, IEA
- EIF4G2 (eukaryotic translation initiation factor 4 gamma 2): located in, HDA PMID:25468996
- FAT2 (FAT atypical cadherin 2): is active in, IBA | located in, IDA PMID:17900869
- FERMT2 (FERM domain containing kindlin 2): located in, IDA (part of endothelial cell of umbilical vein) PMID:28799653
- FLOT1 (flotillin 1): located in, IDA PMID:24046456; IEA
- FLOT2 (flotillin 2): located in, IDA PMID:24046456; IEA
- FRMD5 (FERM domain containing 5): is active in, IBA | located in, IDA PMID:22846708; IEA
- FRS2 (fibroblast growth factor receptor substrate 2): located in, IDA PMID:25468996
- JCAD (junctional cadherin 5 associated): is active in, IBA | located in, IDA (part of blood vessel endothelial cell) PMID:28705794; IEA
- JUP (junction plakoglobin): is active in, IBA | located in, IDA PMID:10403777; IEA
- KLHL24 (kelch like family member 24): located in, IDA PMID:27889062; IEA
- KRT18 (keratin 18): located in, HDA PMID:25468996
- LIMD1 (LIM domain containing 1): is active in, IBA | located in, IDA PMID:20303269; IEA
- LLGL1 (LLGL scribble cell polarity complex component 1): located in, NAS PMID:23397623
- LLGL2 (LLGL scribble cell polarity complex component 2): located in, NAS PMID:23397623
- MAGI1 (membrane associated guanylate kinase, WW and PDZ domain containing 1): located in, ISS
- MICALL1 (MICAL like 1): is active in, ISS (part of endothelial cell); IEA
- MPP4 (MAGUK p55 scaffold protein 4): is active in, IBA | located in, IDA (part of outer limiting layer of retina) PMID:15914641; IEA
- MPP7 (MAGUK p55 scaffold protein 7): located in, IDA PMID:17237226; IEA
- NDRG1 (N-myc downstream regulated 1): located in, IDA PMID:12432451
- NECTIN1 (nectin cell adhesion molecule 1): is active in, IBA | located in, IDA PMID:10225955; NAS PMID:12885915; IEA
- NECTIN4 (nectin cell adhesion molecule 4): is active in, IBA | located in, IDA PMID:25468996; IEA
- NIBAN2 (niban apoptosis regulator 2): located in, IDA PMID:21148485; IEA
- PACSIN2 (protein kinase C and casein kinase substrate in neurons 2): is active in, ISS (part of endothelial cell); IEA | located in, IEA
- PAK4 (p21 (RAC1) activated kinase 4): located in, HDA PMID:25468996
- PALS1 (protein associated with LIN7 1, MAGUK p55 family member): is active in, IBA | located in, IDA (part of outer limiting layer of retina) PMID:15914641; ISS; IEA
- PARK7 (Parkinsonism associated deglycase): located in, HDA PMID:25468996
- PDLIM1 (PDZ and LIM domain 1): is active in, IBA | located in, HDA PMID:25468996
- PDLIM5 (PDZ and LIM domain 5): is active in, IBA | located in, HDA PMID:25468996
- PDLIM7 (PDZ and LIM domain 7): is active in, IBA | located in, IDA PMID:25468996
- PGM5 (phosphoglucomutase 5): is active in, IBA | located in, IDA PMID:8175905; IEA
- PKP3 (plakophilin 3): is active in, IBA | located in, HDA PMID:25468996; IEA
- PLPP3 (phospholipid phosphatase 3): located in, IDA PMID:20123964
- POF1B (POF1B actin binding protein): is active in, IBA | located in, IDA (part of jejunum) PMID:21940798
- PPP1CA (protein phosphatase 1 catalytic subunit alpha): located in, IDA PMID:25468996
- PTPRM (protein tyrosine phosphatase receptor type M): located in, IDA PMID:17965016
- RAB10 (RAB10, member RAS oncogene family): located in, HDA PMID:25468996
- RND1 (Rho family GTPase 1): located in, IDA PMID:9531558
- S100A11 (S100 calcium binding protein A11): located in, HDA PMID:25468996
- SCRIB (scribble planar cell polarity protein): is active in, IBA | located in, IDA PMID:16965391; NAS PMID:23397623; IEA
- SDCBP (syndecan binding protein): located in, NAS PMID:11179419; IEA
- SH3BP1 (SH3 domain binding protein 1): located in, IDA PMID:22891260; IEA
- SHROOM2 (shroom family member 2): is active in, IBA | located in, ISS PMID:16684770
- SHROOM3 (shroom family member 3): is active in, IBA | located in, ISS; IEA
- SMAD7 (SMAD family member 7): colocalizes with, IDA PMID:18593713
- SNAP23 (synaptosome associated protein 23): located in, IDA PMID:25468996
- SORBS1 (sorbin and SH3 domain containing 1): located in, TAS PMID:10085297; ISS; IEA
- SPTBN4 (spectrin beta, non-erythrocytic 4): colocalizes with, ISS
- STXBP6 (syntaxin binding protein 6): located in, HDA PMID:25468996
- TJP1 (tight junction protein 1): located in, TAS PMID:8486731
- TLN1 (talin 1): located in, IMP (part of lung endothelial cell) PMID:26923917
- TMIGD1 (transmembrane and immunoglobulin domain containing 1): located in, IDA (part of intestinal epithelial cell) PMID:33129760
- TMOD3 (tropomodulin 3): located in, HDA PMID:25468996
- TRIM29 (tripartite motif containing 29): located in, HDA PMID:25468996
- VCL (vinculin): is active in, IBA | located in, IDA PMID:20086044; IDA (part of lung endothelial cell) PMID:26923917; ISS; IEA
- VEGFA (vascular endothelial growth factor A): located in, IDA (part of endothelial cell of umbilical vein) PMID:26598555
- ZYX (zyxin): located in, IDA PMID:8940160

Genes annotated directly: is active in, IBA | located in, IEA (13):
- AFDN (afadin, adherens junction formation factor)
- CDH3 (cadherin 3)
- CTNNA1 (catenin alpha 1)
- CTNNA3 (catenin alpha 3)
- CTNND2 (catenin delta 2)
- ESAM (endothelial cell adhesion molecule)
- FRMD4A (FERM domain containing 4A)
- FRMD4B (FERM domain containing 4B)
- NECTIN3 (nectin cell adhesion molecule 3)
- NF2 (NF2, moesin-ezrin-radixin like (MERLIN) tumor suppressor)
- PARD3 (par-3 family cell polarity regulator)
- RDX (radixin)
- WTIP (WT1 interacting protein)

Genes annotated directly: located in, IEA (38):
ADAM10 CYTH2 EFNA5 NEXN MYH9 ADAM15 FMN1 NPHP1 PTPRK TJP2 XIRP1 EFNB2 TBCD LAMA3 ARHGAP24 DDX6 AJM1 SSX2IP EPB41L5 PPP1R9B LYN DSC2 TNK2 KIFC3 CAMSAP3
PDZD11 PIP5K1C TMEM204 EPHA4 SYNM CD99L2 CYTH1 VEZT TMEM47 TSPAN33 DAG1 PLEKHA7 FER

Genes annotated directly: located in, ISS; IEA (10):
CEACAM1 NOTCH1 DSP JAG1 DLL1 WNK3 MYO1E TRPV4 MPP3 CYTH3

Genes annotated directly: is active in, IBA (45):
TP53BP2, PKP2, CDH11, AJUBA, CDH17, PARD3B, PDLIM4, LRRC7, CDH4, FAT4, CDH7, EZR, CDH13, PRICKLE4, CDH15, FAT1, DCHS2, CDH18, LDB3, CDH22, CDH9, SHROOM1, PDLIM2, HMCN1, PDLIM3,
CDH24, CDH8, PKP1, CDHR3, CDH10, PVR, CDH6, CDH26, CELSR3, CDH12, CELSR1, FAT3, CDHR2, CDH20, CELSR2, CDH19, PKP4, MSN, PPP1R13B, SHROOM4

Complexes and other annotated entities (10):
- Scribble cell polarity complex, DLG1-LLGL1-SCRIB variant: located in, NAS PMID:23397623
- Scribble cell polarity complex, DLG1-LLGL2-SCRIB variant: located in, NAS PMID:23397623
- Scribble cell polarity complex, DLG2-LLGL1-SCRIB variant: located in, NAS PMID:23397623
- Scribble cell polarity complex, DLG2-LLGL2-SCRIB variant: located in, NAS PMID:23397623
- Scribble cell polarity complex, DLG3-LLGL1-SCRIB variant: located in, NAS PMID:23397623
- Scribble cell polarity complex, DLG3-LLGL2-SCRIB variant: located in, NAS PMID:23397623
- Scribble cell polarity complex, DLG4-LLGL1-SCRIB variant: located in, NAS PMID:23397623
- Scribble cell polarity complex, DLG4-LLGL2-SCRIB variant: located in, NAS PMID:23397623
- Scribble cell polarity complex, DLG5-LLGL1-SCRIB variant: located in, NAS PMID:23397623
- Scribble cell polarity complex, DLG5-LLGL2-SCRIB variant: located in, NAS PMID:23397623

Further genes annotated to more specific terms (4):
LIN7A, NECTIN2, LIN7B, LIN7C

Identifier: GO:0005912
Synonyms: cell-cell adherens junction
Parent terms: is a cell-cell junction
Child terms with annotated genes: spot adherens junction (1); zonula adherens (8); MPP7-DLG1-LIN7 complex (5)
